FNBP1 (Homo sapiens): relations recorded in MSigDB transcription factor motif sets

FNBP1 has its expression controlled by ATF2; CDC5L; CEBPA; FOXO4; GTF3A; HLF; MEF2A; NFIL3; POU2F1; STAT5A; TEF; ZIC2.